Developmental delay-ataxia-hypotonia-facial dysmorphism syndrome
Homo sapiens, Orphanet rare diseases and associated genes

Identifier: ORPHA:658843
Parent terms: is a Multiple congenital anomalies/dysmorphic syndrome-intellectual disability; is a Genetic multiple congenital anomalies/dysmorphic syndrome-intellectual disability

Associated genes (1):
- EBF3 (EBF transcription factor 3): disease-causing germline mutation(s), PMID:28017373
